Organism: Homo sapiens
Source: Harmonizome dataset GeneRIF Biological Term Annotations
Set type: biological term
Association: gene-biological term associations from literature-supported statements describing functions of genes
Measurement: association by literature curation

Genes (85):
ACVR1B, ACYP2, ANO1, APOA1, APOB, APOE, APP, ARIH1, ATP2A1, BACE1, CAV1, CBS, CHD6, CRIPTO, CRYGS, CYP27A1, CYP2J2, DAXX, DDC, DEK, DGAT1, DPP8, DPP9, EIF4A1, EIF4G1,
EIF4H, G6PC1, G6PC3, GLRA1, GLTP, GTF2H2, HDAC2, HSP90B1, IFNG, IFNLR1, IMPDH2, ITGB3, JAG1, KCNK3, KIT, LALBA, LCN1, LEP, LMTK2, MIS12, MMP23A, MMP23B, MYC, NPC1L1, P2RX5,
PAQR3, PARP1, PAWR, PCSK1, PKD1, PLN, PML, POR, PRKDC, PRKG1, PSEN1, PSENEN, PTBP1, RNLS, RTN3, RXRA, SEC14L2, SFTPC, SLC10A2, SLC12A3, SLC19A1, SLC20A1, SLC23A1, SLC28A3, SLC29A2,
SLC2A1, SLC4A1, SLC9B2, SMARCA4, TIMM10, TIMM9, TMBIM4, TMBIM6, TRPM8, WRN

Set: topology
